Structure: basisphenoid pre-cartilage condensation
Species: Mus musculus
Database: Alliance of Genome Resources curated wild-type expression
Identifier: EMAPA:18013
Parent terms: is a chondrocranium pre-cartilage condensation; part of chondrocranium
Aspect: anatomical structure

Genes expressed here (7):
- Sim2 (single-minded family bHLH transcription factor 2): (TS21, RNA in situ) PMID:8661115
- Six2 (sine oculis-related homeobox 2): (TS21, RNA in situ) PMID:20515681
- Gal (galanin and GMAP prepropeptide): (TS21, immunohistochemistry) PMID:19263439
- Bmp6 (bone morphogenetic protein 6): (TS21, RNA in situ) PMID:17066377
- Colec11 (collectin sub-family member 11): (TS21, immunohistochemistry) PMID:21258343
- Ptp4a1 (protein tyrosine phosphatase 4a1): (TS21, RNA in situ) PMID:10194868
- Sox9 (SRY (sex determining region Y)-box 9): (TS21, RNA in situ) PMID:28069589
